LINC01944
Homo sapiens, Enrichr library lncHUB lncRNA Co-Expression

Set type: genes whose expression correlates most with the named gene across public RNA-seq samples
Resource: https://amp.pharm.mssm.edu/lnchub/

Genes (100):
- ACTA2 (actin alpha 2, smooth muscle)
- ACTG2 (actin gamma 2, smooth muscle)
- AKAP10 (A-kinase anchoring protein 10)
- ALDH1B1 (aldehyde dehydrogenase 1 family member B1)
- ALKBH5 (alkB homolog 5, RNA demethylase)
- ASB2 (ankyrin repeat and SOCS box containing 2)
- BAG2 (BAG cochaperone 2)
- BTG4 (BTG anti-proliferation factor 4)
- C1QTNF2 (C1q and TNF related 2)
- C8orf88 (chromosome 8 open reading frame 88)
- CACNA1C (calcium voltage-gated channel subunit alpha1 C)
- CASQ2 (calsequestrin 2)
- CCDC81 (coiled-coil domain containing 81)
- CDKN2C (cyclin dependent kinase inhibitor 2C)
- CFL2 (cofilin 2)
- CNN1 (calponin 1)
- COPS3 (COP9 signalosome subunit 3)
- COX10 (cytochrome c oxidase assembly factor heme A:farnesyltransferase COX10)
- CSRP1 (cysteine and glycine rich protein 1)
- DACT3 (dishevelled binding antagonist of beta catenin 3)
- DENND2B (DENN domain containing 2B)
- DRG2 (developmentally regulated GTP binding protein 2)
- DUSP19 (dual specificity phosphatase 19)
- ELAC2 (elaC ribonuclease Z 2)
- EPN2 (epsin 2)
- FBXL22 (F-box and leucine rich repeat protein 22)
- FHL3 (four and a half LIM domains 3)
- FLCN (folliculin)
- FLII (FLII actin remodeling protein)
- FLNA (filamin A)
- GID4 (GID complex subunit 4 homolog)
- GIPC3 (GIPC PDZ domain containing family member 3)
- GLIPR2 (GLI pathogenesis related 2)
- GPR21 (G protein-coupled receptor 21)
- HMCN2 (hemicentin 2)
- HRCT1 (histidine rich carboxyl terminus 1)
- IL17B (interleukin 17B)
- ILK (integrin linked kinase)
- IRAG1 (inositol 1,4,5-triphosphate receptor associated 1)
- ITGA7 (integrin subunit alpha 7)
- ITGB1BP2 (integrin subunit beta 1 binding protein 2)
- JPH2 (junctophilin 2)
- KANK2 (KN motif and ankyrin repeat domains 2)
- KCNH2 (potassium voltage-gated channel subfamily H member 2)
- KCNMB1 (potassium calcium-activated channel subfamily M regulatory beta subunit 1)
- LLGL1 (LLGL scribble cell polarity complex component 1)
- LMO1 (LIM domain only 1)
- LMOD1 (leiomodin 1)
- MANBAL (mannosidase beta like)
- MAPK7 (mitogen-activated protein kinase 7)
- MED9 (mediator complex subunit 9)
- MFAP4 (microfibril associated protein 4)
- MIEF2 (mitochondrial elongation factor 2)
- MYL9 (myosin light chain 9)
- MYLK (myosin light chain kinase)
- MYOCD (myocardin)
- NEURL1B (neuralized E3 ubiquitin protein ligase 1B)
- NT5DC3 (5'-nucleotidase domain containing 3)
- NT5M (5',3'-nucleotidase, mitochondrial)
- NTF3 (neurotrophin 3)
- PCSK7 (proprotein convertase subtilisin/kexin type 7)
- PDLIM3 (PDZ and LIM domain 3)
- PDLIM7 (PDZ and LIM domain 7)
- PLEKHO1 (pleckstrin homology domain containing O1)
- PLXNA4 (plexin A4)
- POPDC2 (popeye domain cAMP effector 2)
- PPP1R14A (protein phosphatase 1 regulatory inhibitor subunit 14A)
- PRPSAP2 (phosphoribosyl pyrophosphate synthetase associated protein 2)
- PSMB11 (proteasome subunit beta 11)
- PTGES3L (prostaglandin E synthase 3 like)
- RAB23 (RAB23, member RAS oncogene family)
- RAB9B (RAB9B, member RAS oncogene family)
- RASL12 (RAS like family 12)
- RASSF3 (Ras association domain family member 3)
- RNF112 (ring finger protein 112)
- RNF216 (ring finger protein 216)
- SCO1 (synthesis of cytochrome C oxidase 1)
- SEL1L2 (SEL1L2 adaptor subunit of SYVN1 ubiquitin ligase)
- SERTM2 (serine rich and transmembrane domain containing 2)
- SETMAR (SET and mariner transposase domain methyltransferase)
- SH3BGR (SH3 domain binding glutamate rich protein)
- SMIM10 (small integral membrane protein 10)
- SMTN (smoothelin)
- SPECC1 (sperm antigen with calponin homology and coiled-coil domains 1)
- SPEG (striated muscle enriched protein kinase)
- SPOP (speckle type BTB/POZ protein)
- STX8 (syntaxin 8)
- SYNC (syncoilin, intermediate filament protein)
- TAF10 (TATA-box binding protein associated factor 10)
- TAGLN (transgelin)
- TEX38 (testis expressed 38)
- TGFB1I1 (transforming growth factor beta 1 induced transcript 1)
- TMEM11 (transmembrane protein 11)
- TOP3A (DNA topoisomerase III alpha)
- TPM2 (tropomyosin 2)
- ULK2 (unc-51 like autophagy activating kinase 2)
- XKR5 (XK related 5)
- ZNF18 (zinc finger protein 18)
- ZNF287 (zinc finger protein 287)
- ZNF367 (zinc finger protein 367)
